# VPS26B

Organism: Homo sapiens
Source: Harmonizome dataset Pathway Commons Protein-Protein Interactions
Set type: interacting protein
Association: protein-protein associations from low-throughput or high-throughput protein-protein interaction data
Measurement: association by data aggregation

vacuolar protein sorting 26 homolog B (S. pombe).  (NCBI Entrez Gene Database, 112936)

Genes (8):
CAB39, HSPA1L, NRF1, TBC1D5, UBA6, UBC, VPS29, VPS35

Link: http://www.ncbi.nlm.nih.gov/gene/112936
